PTW/PP1 phosphatase complex
Candida parapsilosis CDC317, Gene Ontology annotations

A protein serine/threonine phosphatase complex that contains a catalytic subunit (PPP1CA, PPP1CB or PPP1CC) and the regulatory subunits PPP1R10 (PNUTS), TOX4 and WDR82, and plays a role in the control of chromatin structure and cell cycle progression during the transition from mitosis into interphase.

Identifier: GO:0072357
Parent terms: is a protein phosphatase type 1 complex
Aspect: cellular component
Evidence codes: IEA electronic annotation

Genes annotated directly (2):
- GLC7 (type 1 serine/threonine-protein phosphatase catalytic subunit): part of, IEA
- SDS22 (type 1 protein phosphatase-activating protein): part of, IEA
